Organism: Gallus gallus
Source: Gene Ontology annotations
Aspect: molecular function
Evidence codes: IBA biological aspect of ancestor; IEA electronic annotation

Genes annotated directly (2):
- EGLN1 (egl-9 family hypoxia inducible factor 1): enables, IBA
- EGLN3 (egl-9 family hypoxia inducible factor 3): enables, IBA; IEA

Further genes annotated to more specific terms (5):
- P4HA1 (prolyl 4-hydroxylase subunit alpha 1)
- P4HA2 (prolyl 4-hydroxylase subunit alpha 2)
- P4HA3 (prolyl 4-hydroxylase subunit alpha 3)
- P4HB (prolyl 4-hydroxylase subunit beta)
- P4HTM (prolyl 4-hydroxylase, transmembrane)

GO term: peptidyl-proline 4-dioxygenase activity
Catalysis of the reaction: peptidyl L-proline + 2-oxoglutarate + O2 = peptidyl trans-4-hydroxy-L-proline + succinate + CO2.
Identifier: GO:0031545
Parent terms: is a peptidyl-proline dioxygenase activity
Child terms with annotated genes: procollagen-proline 4-dioxygenase activity (4); hypoxia-inducible factor-proline dioxygenase activity (3)
